# Regulatory T(Treg) cell, Heart

Organism: Homo sapiens
Source: CellMarker 2.0
Tissue: Heart
Condition: normal

Marker genes (5):
- CTLA4 (cytotoxic T-lymphocyte associated protein 4): experiment (PMID 33017217)
- ID3 (inhibitor of DNA binding 3): experiment (PMID 33017217)
- IL2RA (interleukin 2 receptor subunit alpha): experiment (PMID 33017217)
- LTB (lymphotoxin beta): experiment (PMID 33017217)
- TNFRSF18 (TNF receptor superfamily member 18): experiment (PMID 33017217)

Cell Ontology: CL:0000815
Papers: Single-Cell Transcriptome Analysis Reveals Dynamic Cell Populations and Differential Gene Expression Patterns in Control and Aneurysmal Human Aortic Tissue. Circulation 2020 (PMID 33017217)
